GO term: pericentric heterochromatin
Species: Rattus norvegicus
Database: Gene Ontology annotations
Description: Heterochromatin that is located adjacent to the CENP-A rich centromere 'central core' and characterized by methylated H3 histone at lysine 9 (H3K9me2/H3K9me3).
Identifier: GO:0005721
Synonyms: centric heterochromatin; centromeric heterochromatin
Parent terms: is a heterochromatin; part of chromosome, centromeric region
Aspect: cellular component
Evidence codes: IEA electronic annotation; ISO sequence orthology

Genes annotated directly (7):
- LOC134478973 (chromobox protein homolog 3-like): located in, IEA
- Suv39h2 (SUV39H2 histone lysine methyltransferase): is active in, ISO
- Sirt6 (sirtuin 6): is active in, ISO
- Cbx1 (chromobox 1): is active in, ISO | located in, ISO
- Suv39h1 (SUV39H1 histone lysine methyltransferase): is active in, ISO
- H2al3 (H2A.L variant histone 3): located in, IEA
- G2e3 (G2/M-phase specific E3 ubiquitin protein ligase): is active in, IEA; ISO

Genes annotated directly: located in, IEA; ISO (21):
- Snai1 (snail family transcriptional repressor 1)
- Macroh2a1 (macroH2A.1 histone)
- Kdm4b (lysine demethylase 4B)
- Hells (helicase, lymphoid specific)
- Smarca5 (SNF2 related chromatin remodeling ATPase 5)
- Cenpc (centromere protein C)
- Cbx3 (chromobox 3)
- Kdm4a (lysine demethylase 4A)
- Ikzf1 (IKAROS family zinc finger 1)
- Baz1b (bromodomain adjacent to zinc finger domain, 1B)
- Zfp512b (zinc finger protein 512B)
- Cbx5 (chromobox 5)
- Kmt5c (lysine methyltransferase 5C)
- Kdm4c (lysine demethylase 4C)
- Flywch1 (FLYWCH-type zinc finger 1)
- Kdm4d (lysine demethylase 4D)
- Ncapd3 (non-SMC condensin II complex, subunit D3)
- Zfp512 (zinc finger protein 512)
- Ezh2 (enhancer of zeste 2 polycomb repressive complex 2 subunit)
- Baz1a (bromodomain adjacent to zinc finger domain, 1A)
- Lrwd1 (leucine-rich repeats and WD repeat domain containing 1)

Genes annotated directly: located in, ISO (10):
Zfp618, Atrx, Pole3, Incenp, Esco2, Cenpb, Chrac1, Dnmt1, Cenpa, Uhrf2
